Disease: Carcinoma in situ of mouth
Species: Homo sapiens
Database: DisGeNET, all sources
UMLS: C0347073
Class: Neoplastic Process

Score below 0.1, mostly text-mined (6):
- HSPG2 (heparan sulfate proteoglycan 2)
- CD44 (CD44 molecule (IN blood group))
- F2RL1 (F2R like trypsin receptor 1)
- HMOX1 (heme oxygenase 1)
- KRT13 (keratin 13)
- CLDN1 (claudin 1)
